Organism: Homo sapiens
Source: Enrichr library lncHUB lncRNA Co-Expression
Set type: genes whose expression correlates most with the named gene across public RNA-seq samples
Resource: https://amp.pharm.mssm.edu/lnchub/

Genes (100):
- ACTR8 (actin related protein 8)
- AKAP6 (A-kinase anchoring protein 6)
- ANK2 (ankyrin 2)
- ANKFY1 (ankyrin repeat and FYVE domain containing 1)
- ANKS1A (ankyrin repeat and sterile alpha motif domain containing 1A)
- AP1S2 (adaptor related protein complex 1 subunit sigma 2)
- ARNT2 (aryl hydrocarbon receptor nuclear translocator 2)
- B3GALT1 (beta-1,3-galactosyltransferase 1)
- C10orf90 (chromosome 10 open reading frame 90)
- CCDC50 (coiled-coil domain containing 50)
- CDH19 (cadherin 19)
- CDK5R1 (cyclin dependent kinase 5 regulatory subunit 1)
- CHL1 (cell adhesion molecule L1 like)
- CNIH3 (cornichon family AMPA receptor auxiliary protein 3)
- CORO2B (coronin 2B)
- CREB5 (cAMP responsive element binding protein 5)
- DIP2C (DIP2 acetate--CoA ligase C (putative))
- DOCK7 (dedicator of cytokinesis 7)
- DSTYK (dual serine/threonine and tyrosine protein kinase)
- EDNRB (endothelin receptor type B)
- EFR3B (EFR3 homolog B)
- ETV5 (ETS variant transcription factor 5)
- EXTL1 (exostosin like glycosyltransferase 1)
- FARP2 (FERM, ARH/RhoGEF and pleckstrin domain protein 2)
- FMN1 (formin 1)
- FMNL2 (formin like 2)
- GNG7 (G protein subunit gamma 7)
- GPR37 (G protein-coupled receptor 37)
- HMCN1 (hemicentin 1)
- IGSF11 (immunoglobulin superfamily member 11)
- IP6K1 (inositol hexakisphosphate kinase 1)
- ITGB8 (integrin subunit beta 8)
- KAT2B (lysine acetyltransferase 2B)
- KAZN (kazrin, periplakin interacting protein)
- LOXL4 (lysyl oxidase like 4)
- MEGF10 (multiple EGF like domains 10)
- MEGF8 (multiple EGF like domains 8)
- MITF (melanocyte inducing transcription factor)
- MTPN (myotrophin)
- MYEF2 (myelin expression factor 2)
- MYO10 (myosin X)
- MYO5A (myosin VA)
- NAPEPLD (N-acyl phosphatidylethanolamine phospholipase D)
- NELL1 (neural EGFL like 1)
- NKAIN3 (sodium/potassium transporting ATPase interacting 3)
- NLGN1 (neuroligin 1)
- NRG3 (neuregulin 3)
- PCDHGA11 (protocadherin gamma subfamily A, 11)
- PCDHGA12 (protocadherin gamma subfamily A, 12)
- PCDHGA2 (protocadherin gamma subfamily A, 2)
- PCDHGA3 (protocadherin gamma subfamily A, 3)
- PCDHGA4 (protocadherin gamma subfamily A, 4)
- PCDHGA5 (protocadherin gamma subfamily A, 5)
- PCDHGA6 (protocadherin gamma subfamily A, 6)
- PCDHGA7 (protocadherin gamma subfamily A, 7)
- PCDHGA8 (protocadherin gamma subfamily A, 8)
- PCDHGA9 (protocadherin gamma subfamily A, 9)
- PCDHGB1 (protocadherin gamma subfamily B, 1)
- PCDHGB2 (protocadherin gamma subfamily B, 2)
- PCDHGB3 (protocadherin gamma subfamily B, 3)
- PCDHGB4 (protocadherin gamma subfamily B, 4)
- PCDHGB5 (protocadherin gamma subfamily B, 5)
- PCDHGB6 (protocadherin gamma subfamily B, 6)
- PCDHGC3 (protocadherin gamma subfamily C, 3)
- PCDHGC5 (protocadherin gamma subfamily C, 5)
- PFKM (phosphofructokinase, muscle)
- PHLPP1 (PH domain and leucine rich repeat protein phosphatase 1)
- PMS2 (PMS1 homolog 2, mismatch repair system component)
- PTPRJ (protein tyrosine phosphatase receptor type J)
- RNF157 (ring finger protein 157)
- S100B (S100 calcium binding protein B)
- SCRN1 (secernin 1)
- SDC3 (syndecan 3)
- SDCBP (syndecan binding protein)
- SEMA5A (semaphorin 5A)
- SERPINE2 (serpin family E member 2)
- SHC4 (SHC adaptor protein 4)
- SIRPA (signal regulatory protein alpha)
- SLC24A5 (solute carrier family 24 member 5)
- SLC35B4 (solute carrier family 35 member B4)
- SLC35F1 (solute carrier family 35 member F1)
- SLITRK2 (SLIT and NTRK like family member 2)
- SNCA (synuclein alpha)
- SORT1 (sortilin 1)
- SOX10 (SRY-box transcription factor 10)
- SOX5 (SRY-box transcription factor 5)
- SPRY2 (sprouty RTK signaling antagonist 2)
- SPRY4 (sprouty RTK signaling antagonist 4)
- ST3GAL6 (ST3 beta-galactoside alpha-2,3-sialyltransferase 6)
- STK32A (serine/threonine kinase 32A)
- TBC1D5 (TBC1 domain family member 5)
- TMEM178B (transmembrane protein 178B)
- TMEM229B (transmembrane protein 229B)
- TRIB2 (tribbles pseudokinase 2)
- TYRO3 (TYRO3 protein tyrosine kinase)
- UBL3 (ubiquitin like 3)
- VPS41 (VPS41 subunit of HOPS complex)
- ZC3H13 (zinc finger CCCH-type containing 13)
- ZMAT3 (zinc finger matrin-type 3)
- ZNF106 (zinc finger protein 106)

Gene list: CHL1-AS1
